Organism: Xenopus laevis
Source: Gene Ontology annotations
Aspect: biological process
Evidence codes: IEA electronic annotation

Genes annotated directly: acts upstream of or within, IEA (5):
- ckb.L (creatine kinase, brain L homeolog)
- ckm.S (creatine kinase, M-type S homeolog)
- ckm.L (creatine kinase, M-type L homeolog)
- ckmt1b.S (creatine kinase, mitochondrial 1B S homeolog)
- ckmt1b.L (creatine kinase, mitochondrial 1B L homeolog)

GO term: phosphocreatine biosynthetic process
The chemical reactions and pathways resulting in the formation of phosphocreatine, a phosphagen of creatine which is synthesized and broken down by creatine phosphokinase.
Identifier: GO:0046314
Synonyms: phosphocreatine anabolism; phosphocreatine biosynthesis; phosphocreatine formation; phosphocreatine synthesis
Parent terms: is a phosphocreatine metabolic process; is a phosphagen biosynthetic process
